congenital disorder of glycosylation Ie
Homo sapiens, Alliance of Genome Resources disease annotations

A congenital disorder of glycosylation I that is characterized by psychomotor delay, seizures, hypotonia, facial dysmorphism and microcephaly and has material basis in homozygous or compound heterozygous mutation in the DPM1 gene on chromosome 20q13.

Identifier: DOID:0080557
Synonyms: CDG1E; CDG Ie; CDGIe; congenital disorder of glycosylation 1e; congenital disorder of glycosylation type 1E; congenital disorder of glycosylation, type IE
Parent terms: is a congenital disorder of glycosylation type I; is a autosomal recessive disease
Evidence codes: IAGP association of genotype and phenotype

Associated genes (1):
- DPM1 (dolichyl-phosphate mannosyltransferase subunit 1, catalytic): implicated, IAGP
